FAM8A1 (Homo sapiens): relations recorded in curated interaction databases

FAM8A1 interacts with ABHD14A (BioGRID) [PMID 33961781]; ATP13A2 (IntAct/BioGRID) [PMID 22645275]; ATP1B4 (BioGRID) [PMID 33961781]; B4GALT3 (BioGRID) [PMID 26186194, 33961781]; CAPRIN2 (IntAct/BioGRID) [PMID 22119785]; CD320 (IntAct/BioGRID) [PMID 28514442, 33961781]; CD79B (IntAct/BioGRID) [PMID 28514442, 33961781]; CEP63 (IntAct) [PMID 35709258]; CFTR (IntAct) [PMID 36012204]; CHRNA1 (BioGRID) [PMID 33961781]; CHRND (IntAct/BioGRID) [PMID 28514442, 33961781]; CLEC2B (BioGRID) [PMID 33961781]; CLEC2D (IntAct/BioGRID) [PMID 28514442, 33961781]; CLEC4E (BioGRID) [PMID 33961781, 34709727]; COMTD1 (BioGRID) [PMID 33961781]; CREB3 (BioGRID) [PMID 33961781]; EGFL6 (IntAct/BioGRID) [PMID 28514442]; ENTREP1 (BioGRID) [PMID 26186194]; ERLEC1 (IntAct/BioGRID) [PMID 22119785]; FGFR1 (IntAct/BioGRID) [PMID 28514442, 33961781]; FUT3 (IntAct/BioGRID) [PMID 28514442]; GCNT2 (BioGRID) [PMID 33961781]; GLG1 (IntAct/BioGRID) [PMID 28514442]; GOLT1B (IntAct/BioGRID) [PMID 26496610]; GPRC5C (IntAct/BioGRID) [PMID 28514442, 33961781].
FAM8A1 interacts with HERPUD1 (IntAct/BioGRID) [PMID 28827405]; HIGD2A (BioGRID) [PMID 33961781]; HLA-DRA (BioGRID) [PMID 33961781]; IL22RA2 (BioGRID) [PMID 33961781]; KCNE4 (BioGRID) [PMID 33961781]; LMBR1L (BioGRID) [PMID 31073040]; LPAR1 (BioGRID) [PMID 33961781]; LY6G6D (BioGRID) [PMID 33961781]; MBTPS2 (BioGRID) [PMID 26186194, 33961781]; MS4A15 (BioGRID) [PMID 33961781]; NAAA (BioGRID) [PMID 33961781]; NDFIP1 (IntAct/BioGRID) [PMID 28514442, 33961781]; NDFIP2 (IntAct/BioGRID) [PMID 28514442, 33961781]; OMA1 (IntAct/BioGRID) [PMID 28514442, 33961781]; OS9 (IntAct/BioGRID) [PMID 22119785]; OSBPL8 (IntAct/BioGRID) [PMID 28514442]; P2RY2 (BioGRID) [PMID 33961781]; P2RY8 (BioGRID) [PMID 33961781]; PIP (BioGRID) [PMID 33961781]; PLPPR2 (BioGRID) [PMID 33961781]; PLSCR1 (IntAct/BioGRID) [PMID 28514442, 33961781]; PTCHD3 (BioGRID) [PMID 33961781]; PTGIR (IntAct/BioGRID) [PMID 28514442, 33961781]; RAB9A (BioGRID) [PMID 33961781]; RHBDD1 (BioGRID) [PMID 33961781].
FAM8A1 interacts with RXFP1 (BioGRID) [PMID 33961781]; SDCBP (IntAct/BioGRID) [PMID 28514442, 33961781]; SEL1L (IntAct/BioGRID) [PMID 22119785, 28827405]; SLC18A1 (IntAct/BioGRID) [PMID 28514442, 33961781]; SLC22A9 (BioGRID) [PMID 33961781]; SLC24A3 (BioGRID) [PMID 33961781]; SLC51A (IntAct/BioGRID) [PMID 28514442]; SPRING1 (BioGRID) [PMID 33961781]; SURF4 (BioGRID) [PMID 33961781]; SYVN1 (IntAct/BioGRID) [PMID 22119785, 28514442, 28827405, 31056421, 32614325, 32738194 and 1 more]; TGOLN2 (BioGRID) [PMID 35696571]; TMEM9 (BioGRID) [PMID 33961781]; UBB (IntAct/BioGRID) [PMID 28514442, 33961781]; VDAC3 (IntAct/BioGRID) [PMID 28514442, 33961781]; WBP1 (IntAct/BioGRID) [PMID 26186194, 28514442, 33961781]; YIPF3 (IntAct/BioGRID) [PMID 28514442, 33961781]; ZACN (BioGRID) [PMID 26186194]; ZDHHC12 (BioGRID) [PMID 33961781]; ZDHHC17 (IntAct/BioGRID) [PMID 28514442, 33961781]; ZDHHC9 (IntAct/BioGRID) [PMID 28514442, 33961781].
FAM8A1 is in a complex with AUP1 (CORUM) [PMID 28411238]; BSG (CORUM) [PMID 28411238]; DERL2 (CORUM) [PMID 28411238]; ERLEC1 (CORUM) [PMID 28411238]; ERLIN2 (CORUM) [PMID 28411238]; FAF2 (CORUM) [PMID 28411238]; HSP90B1 (CORUM) [PMID 28411238]; HSPA5 (CORUM) [PMID 28411238]; OS9 (CORUM) [PMID 28411238]; SEL1L (CORUM) [PMID 28411238]; SYVN1 (CORUM) [PMID 28411238]; UBE2J1 (CORUM) [PMID 28411238].